retinal vein occlusion
Xenopus tropicalis, Alliance of Genome Resources disease annotations

Blockage of the RETINAL VEIN. Those at high risk for this condition include patients with HYPERTENSION; DIABETES MELLITUS; ATHEROSCLEROSIS; and other CARDIOVASCULAR DISEASES.

Identifier: DOID:1727
Synonyms: occlusion of retinal vein; retinal vein occlusions; retinal vein thrombosis; RVO; thrombosis of retinal vein
Parent terms: is a retinal vascular occlusion; is a Venous Thrombosis
Child terms with annotated genes: venous tributary occlusion of retina (2); central retinal vein occlusion (2)
Evidence codes: IEA electronic annotation

Associated genes (23):
- apcs.2 (amyloid P component, serum, gene 2): marker via orthology, IEA based on CRP (Hsa)
- apcs.3 (amyloid P component, serum gene 1): marker via orthology, IEA based on CRP (Hsa)
- aqp1 (aquaporin 1 (Colton blood group)): marker via orthology, IEA based on Aqp1 (Rno)
- aqp4 (aquaporin 4): marker via orthology, IEA based on Aqp4 (Rno)
- crp.1 (C-reactive protein, pentraxin-related, gene 1): marker via orthology, IEA based on CRP (Hsa)
- crp.2 (C-reactive protein, pentraxin-related, gene 2): marker via orthology, IEA based on CRP (Hsa)
- f2 (coagulation factor II, thrombin): implicated via orthology, IEA based on F2 (Hsa)
- f5 (coagulation factor V (proaccelerin, labile factor)): implicated via orthology, IEA based on F5 (Hsa)
- fgf2 (fibroblast growth factor 2): marker via orthology, IEA based on Fgf2 (Rno)
- il1b (interleukin 1 beta): marker via orthology, IEA based on Il1b (Rno)
- il6 (interleukin 6): marker via orthology, IEA based on Il6 (Rno)
- itga2 (integrin subunit alpha 2): implicated via orthology, IEA based on ITGA2 (Hsa)
- kcnj10 (potassium inwardly rectifying channel subfamily J member 10): marker via orthology, IEA based on Kcnj10 (Rno)
- LOC100487834 (aquaporin-4): marker via orthology, IEA based on Aqp4 (Rno)
- LOC105946938 (interleukin-1 beta-like): marker via orthology, IEA based on Il1b (Rno)
- mmp2 (matrix metallopeptidase 2): implicated via orthology, IEA based on MMP2 (Hsa)
- mthfr (methylenetetrahydrofolate reductase (NAD(P)H)): implicated via orthology, IEA based on MTHFR (Hsa)
- nrp1 (neuropilin 1): implicated via orthology, IEA based on Nrp1 (Mmu)
- pon2 (paraoxonase 2): implicated via orthology, IEA based on PON1 (Hsa) | marker via orthology, IEA based on PON1 (Hsa)
- serpine1 (serpin peptidase inhibitor, clade E (nexin, plasminogen activator inhibitor type 1), member 1): marker via orthology, IEA based on SERPINE1 (Hsa)
- serpinf1 (serpin peptidase inhibitor, clade F (alpha-2 antiplasmin, pigment epithelium derived factor), member 1): marker via orthology, IEA based on SERPINF1 (Hsa)
- vegfa (vascular endothelial growth factor A): marker via orthology, IEA based on Vegfa (Rno)
- vegfb (vascular endothelial growth factor B): marker via orthology, IEA based on Vegfa (Rno)

Further genes annotated to more specific terms (1):
- proc (protein C, inactivator of coagulation factors Va and VIIIa)
